Organism: Homo sapiens
Source: Harmonizome dataset HMDB Metabolites of Enzymes
Set type: metabolite
Association: protein-metabolite associations by manual literature curation
Measurement: association by literature curation

Genes (34):
PNLIPRP1, PLB1, MTTP, APOB, CES1, MOGAT2, LIPC, DGAT2, LIPA, APOA5, MOGAT1, LIPF, DGAT1, MOGAT3, PNPLA4, CPT1B, CPT2, APOC3, PNLIP, APOE, PNPLA3, MGLL, PNLIPRP2, APOA1, CPT1A,
P4HB, CD36, LIPG, CEL, CETP, SLC27A1, LIPE, APOA4, LPL

Set: TG(18:4(6Z,9Z,12Z,15Z)/22:1(13Z)/22:5(7Z,10Z,13Z,16Z,19Z))
Link: http://www.hmdb.ca/metabolites/HMDB55438
